Gene list: GOBP_NEGATIVE_REGULATION_OF_PHOSPHORUS_METABOLIC_PROCESS
Species: Homo sapiens
Database: MSigDB 2026.2.Hs, GO biological process
Description: negative regulation of phosphorus metabolic process
Exact source: GO:0010563

Members (35):
- PPARA (peroxisome proliferator activated receptor alpha)
- PDGFA (platelet derived growth factor subunit A)
- ALDOB (aldolase, fructose-bisphosphate B)
- APOC1 (apolipoprotein C1)
- PARP1 (poly(ADP-ribose) polymerase 1)
- SIRT6 (sirtuin 6)
- MIR30C1 (microRNA 30c-1)
- STING1 (stimulator of interferon response cGAMP interactor 1)
- GIT1 (GIT ArfGAP 1)
- ABCA2 (ATP binding cassette subfamily A member 2)
- ATP5IF1 (ATP synthase inhibitory factor subunit 1)
- LPIN1 (lipin 1)
- TSPO (translocator protein)
- PFKFB1 (6-phosphofructo-2-kinase/fructose-2,6-biphosphatase 1)
- SIRT4 (sirtuin 4)
- PLEK (pleckstrin)
- TIGAR (TP53 induced glycolysis regulatory phosphatase)
- PPP2CA (protein phosphatase 2 catalytic subunit alpha)
- PDGFB (platelet derived growth factor subunit B)
- FLCN (folliculin)
- FIS1 (fission, mitochondrial 1)
- NCOR1 (nuclear receptor corepressor 1)
- CBFA2T3 (CBFA2/RUNX1 partner transcriptional co-repressor 3)
- AMDHD2 (amidohydrolase domain containing 2)
- PRKACA (protein kinase cAMP-activated catalytic subunit alpha)
- FBP1 (fructose-bisphosphatase 1)
- TRIM63 (tripartite motif containing 63)
- MIR675 (microRNA 675)
- TP53 (tumor protein p53)
- HDAC4 (histone deacetylase 4)
- PGK1 (phosphoglycerate kinase 1)
- NUPR1 (nuclear protein 1, transcriptional regulator)
- RD3 (RD3 regulator of GUCY2D)
- ACTN3 (actinin alpha 3)
- PID1 (phosphotyrosine interaction domain containing 1)
